Organism: Homo sapiens
Source: Harmonizome dataset PID Pathways
Set type: pathway
Association: protein-pathway associations from curated pathways
Measurement: association by literature curation

Genes (75):
F2RL2, PARD6A, RAC1, AKT2, AKT1S1, RANBP9, CDC42, SRC, PLCG1, SH3GL2, ARF6, PAK1, HRAS, EIF4E, MLST8, RANBP10, EIF4EBP1, JUN, GAB2, PTPN11, CRKL, RAB5A, INPPL1, MET, MTOR,
NCK2, RHOA, PIK3R1, CRK, CDH1, PDPK1, PIK3CA, ETS1, MAP3K1, MUC20, DEPTOR, MAPK1, PRKCZ, MAP2K4, RAP1A, HGF, MAPK3, RPTOR, HGS, RAPGEF1, EGR1, SH3KBP1, MAP2K2, AKT1, PTPN1,
SNAI1, RIN2, RAP1B, WASL, PTPRJ, PRKCI, MAPK8, RAF1, NCK1, BAD, BCAR1, MAP2K1, EPS15, CTNNA1, PAK4, NUMB, SOS1, KPNB1, PXN, CBL, CTNNB1, PAK2, GRB2, GAB1, APC

Set: Signaling events mediated by Hepatocyte Growth Factor Receptor (c-Met)
Link: http://public.ndexbio.org/#/network/ac39d2b9-6195-11e5-8ac5-06603eb7f303
